microRNA: hsa-miR-182-5p (part 2 of 3)
Species: Homo sapiens
Database: DIANA-TarBase v9

Targets supported by Microarrays, continued:
HORMAD2, MARCHF4, CCNB3, PLA2G2E, RAB3IL1, ECE2, GUCA2B, ACTL9, CES3, KLK6, KCNQ3, ITGB2, DCST2, HSPB2, KCNN2, TMPRSS11D, PSG6, PLEK2, LHFPL5, CHCHD10, RADIL, DAND5, LGALS13, MALL, NXPH3,
TMEM125, OAZ3, FGD2, PDE2A, ENPP7, MAGEA1, HPX, KLHL40, HCK, SERPINE1, HS3ST2, APOL5, GPX3, RSPO4, P2RX6, CRIP3, COXFA4L3, CLDN17, LCE3D, PDE6G, ENTREP1, NOTCH4, GFPT2, SELPLG, SLC6A12,
MS4A12, GJB1, CIMIP2B, MID1IP1, APCS, SLN, DGKK, DLEC1, GPR37L1, INSYN1, SRGN, CA1, SLC22A11, CIMIP2A, CCBE1, FRMPD3, FSCN3, FEV, ARSF, DMBT1, RCVRN, RAB39A, TRHR, GPR31, SYT2,
C1QA, FUT5, LINC01664, WFDC3, C19orf84, TTR, GP1BA, TBC1D10C, PNPLA5, ACTG2, IL10RA, WFDC12, GARIN2, F2, ZNF488, TREM2, TFF1, KCNJ11, OTC, CD1C, TMEM74B, UBL4B, KRTAP1-5, DPPA5, GNMT,
MYBPC3, DPEP1, CASQ2, ACP4, C2CD4C, PRSS58, KRTAP4-5, UGT2B28, IL6, KRTAP17-1, KPLCE, IL15RA, SEMA5B, CRYAB, LRRC52, PNPLA7, CA7, BIK, FGF16, TSHB, ASB15, CYP26A1, LRRN4, AADAC, TACR2,
FXYD1, TPO, AGXT2, SLURP1, GDF3, IGSF21, FGF23, PSAPL1, LYPD1, CES1, BMP10, SYP, CXCL14, PSPN, IL7R, GPR78, GALNT17, VGLL2, SLPI, MLN, SLC38A3, TSPO2, SPATA19, SPNS3, ASIC4,
BPIFA1, POMC, SCG5, B3GNT9, HPD, KRT76, GJA8, TGM3, HRC, CXCR4, INHBC, GPR15, AIF1, DSCR8, CARNS1, RAB4B, CYP2A6, KCNG4, LMNTD1, XKR7, ADAMTS4, ACTL8, STARD10, LMX1A, SLC5A2,
MRAP, TPBGL

Targets supported by Microarrays, PAR-CLIP (48):
KRT80, TCL1A, TCN1, PTPN6, PLAUR, EGFR, MAP3K19, RLBP1, SACK1A, EFNB1, EPHX1, CD180, PDGFB, HR, AQP3, EDN1, GRB7, S100P, TM4SF1, POMK, TUBA4A, PNKD, CHAC1, MAFB, NOX5,
S100A2, NDRG1, HSF4, RPS11, RNF5, VIPR1, MUC5B, PHLDB1, FHDC1, PTPRD, EDA2R, ZBED5, CKB, YBX2, BTG2, PRR36, SEMA4A, C3, USP2, STX1B, HBE1, HABP2, HES4

Targets supported by PAR-CLIP (5259):
AAAS, AAR2, AARS1, AARS2, AASDHPPT, AATF, ABAT, ABCA1, ABCA2, ABCB6, ABCC1, ABCC10, ABCC3, ABCC4, ABCC5, ABCF2, ABCF3, ABHD13, ABHD14A-ACY1, ABHD14B, ABHD18, ABHD3, ABHD6, ABI1, ABLIM2,
ABRACL, ABTB2, AC108488.2, AC253536.7, ACAA2, ACADM, ACADSB, ACADVL, ACBD3, ACBD5, ACBD6, ACD, ACE, ACER2, ACIN1, ACOT7, ACOT8, ACSL1, ACSL3, ACSL4, ACSL5, ACSM3, ACTA1, ACTB, ACTG1,
ACTL6A, ACTMAP, ACTR6, ACVR1, ACVR1B, ADAM12, ADAM15, ADAM17, ADAM19, ADAM8, ADAMTS6, ADAT2, ADCK2, ADCY7, ADCY8, ADD1, ADD3, ADGRB2, ADGRE2, ADGRE5, ADGRF4, ADGRG6, ADGRL2, ADH5, ADI1,
ADIPOR2, ADK, ADNP2, ADORA1, ADORA2A, ADPRH, ADRB1, AEBP2, AEN, AFAP1, AFDN, AFG2B, AFG3L2, AGAP1, AGAP2, AGAP3, AGBL5, AGFG1, AGL, AGO2, AGPAT3, AGPAT5, AGRN, AHCY, AHDC1,
AHI1, AHNAK, AHNAK2, AHR, AIDA, AIF1L, AIFM2, AIMP1, AIP, AJAP1, AJUBA, AK2, AK3, AK4, AK9, AKAP1, AKAP11, AKAP12, AKAP8, AKAP9, AKIP1, AKIRIN1, AKR7A2, AKT1, AKT1S1,
AKT3, ALAS1, ALDH16A1, ALDH1B1, ALDH3A2, ALDH3B1, ALDH4A1, ALDH5A1, ALDH7A1, ALG11, ALG12, ALG2, ALKBH1, ALKBH5, ALOXE3, ALPI, ALPK3, ALS2, ALX1, AMBRA1, AMD1, AMDHD2, AMIGO2, AMMECR1L, AMOTL1,
ANAPC16, ANAPC5, ANAPC7, ANGPT1, ANK2, ANKEF1, ANKLE2, ANKRA2, ANKRD10, ANKRD11, ANKRD13A, ANKRD13C, ANKRD13D, ANKRD33B, ANKRD37, ANKRD39, ANKRD40, ANKRD49, ANKRD50, ANKS1A, ANLN, ANO1, ANO10, ANO2, ANO4,
ANO5, ANO6, ANP32A, ANP32B, ANP32E, ANTXR1, ANXA11, ANXA2, ANXA4, ANXA9, AOC2, AOC3, AOPEP, AP1G2, AP1S1, AP1S2, AP1S3, AP3B1, AP3S2, AP4B1, AP5S1, AP5Z1, APBB1IP, APEH, APEX1,
APEX2, API5, APLN, APLP2, APOB, APOBEC3C, APOL6, APOOL, APP, APPL1, APRT, AQR, AR, ARAF, ARAP1, ARAP3, ARC, AREL1, ARF1, ARF5, ARF6, ARFGAP1, ARFGEF1, ARFGEF3, ARFIP2,
ARGLU1, ARHGAP1, ARHGAP18, ARHGAP19, ARHGAP21, ARHGAP23, ARHGAP24, ARHGAP26, ARHGAP27, ARHGAP35, ARHGAP39, ARHGAP42, ARHGEF10, ARHGEF11, ARHGEF17, ARHGEF18, ARHGEF2, ARHGEF25, ARHGEF35, ARHGEF4, ARHGEF5, ARHGEF7, ARID3A, ARID5B, ARIH1,
ARIH2, ARK2N, ARL1, ARL10, ARL13B, ARL14EP, ARL2, ARL2BP, ARL4A, ARL4C, ARL5B, ARL6IP1, ARL6IP5, ARL8A, ARL8B, ARL9, ARMC10, ARMC7, ARMC8, ARMCX5-GPRASP2, ARMH3, ARNT, ARPC1A, ARPC2, ARPC5,
ARPIN, ARPP19, ARRB1, ARRB2, ARRDC1, ARRDC4, ARSJ, ART1, ASAP2, ASB1, ASB3, ASB6, ASB8, ASCC2, ASCC3, ASF1A, ASF1B, ASH2L, ASMTL, ASNS, ASNSD1, ASPH, ASPM, ASPNAT, ASRGL1,
ASZ1, ATAD2B, ATAD3B, ATAD5, ATE1, ATF2, ATF5, ATF6B, ATF7, ATG12, ATG14, ATG16L1, ATG2A, ATG4C, ATIC, ATL2, ATL3, ATM, ATOH8, ATOSA, ATOSB, ATP10D, ATP11C, ATP13A1, ATP13A2,
ATP13A3, ATP1A3, ATP1B1, ATP1B3, ATP2A2, ATP2B4, ATP5F1A, ATP5F1B, ATP5F1D, ATP5MC2, ATP5ME, ATP5MG, ATP5MJ, ATP5MK, ATP5PB, ATP6V0A1, ATP6V0A2, ATP6V0B, ATP6V0D1, ATP6V1A, ATP6V1C1, ATP6V1D, ATP6V1H, ATP7A, ATP7B,
ATP8B1, ATP8B2, ATP8B3, ATP9A, ATRAID, ATXN1, ATXN10, ATXN1L, ATXN2L, ATXN7-1, ATXN7L1, AUP1, AVIL, AVL9, AXIN1, AXL, B2M, B3GALT1, B3GALT9, B3GNT5, B4GALNT1, B4GALNT4, B4GALT1, B4GALT2, B4GALT3,
B4GALT6, B4GAT1, BACC1, BACE2, BACH1, BAG1, BAG3, BAG6, BAHCC1, BAHD1, BAIAP2, BAIAP2L1, BAMBI, BANF1, BAP1, BASP1, BAZ1B, BAZ2B, BBC3, BBS10, BCAR3, BCAT1, BCCIP, BCDIN3D, BCL10,
BCL11A, BCL2L11, BCL2L2, BCL3, BCL7A, BCL7B, BCL7C, BCL9, BCL9L, BCLAF1, BCOR, BCR, BDH1, BDKRB2, BDP1, BEGAIN, BEND4, BET1, BET1L, BFAR, BHLHE22, BHLHE41, BICD1, BICRA, BICRAL,
BID, BIN1, BIRC2, BIRC3, BIRC5, BIRC6, BIVM-ERCC5, BKGD, BLM, BLNK, BLOC1S1, BLOC1S2, BLOC1S6, BLTP2, BLTP3A, BLTP3B, BMF, BMI1, BMP2K, BMP8A, BMP8B, BMPR1B, BMS1, BNC2, BNIP1,
BNIP2, BNIP3, BOD1, BOD1L1, BORA, BPNT2, BPTF, BRAP, BRCA2, BRD1, BRD4, BRD7, BRI3BP, BRINP2, BRIP1, BRK1, BRMS1, BRMS1L, BROX, BRWD1, BRWD3, BSCL2, BSDC1, BSG, BSPRY,
BST2, BTAF1, BTBD1, BTBD2, BTBD9, BTF3L4, BTG1, BTK, BTLA, BUB1, BUB1B, BUB3, BUD31, BZW1, BZW2, C10orf88, C11orf21, C11orf24, C11orf52, C11orf58, C11orf68, C12orf76, C13orf46, C14orf119, C14orf132,
C18orf54, C19orf12, C19orf44, C19orf47, C19orf48P, C1GALT1, C1orf115, C1orf116, C1orf216, C1orf52, C1QBP, C1QL1, C21orf91, C22orf39, C22orf46P, C2CD2, C2CD2L, C2CD5, C2orf69, C3orf18, C3orf38, C3orf70, C4A, C4orf33, C4orf46,
C4orf50, C5orf15, C5orf22, C6orf120, C8orf33, C8orf58, C8orf76, C9orf72, C9orf78, CAAP1, CABIN1, CABLES1, CACNA1I, CACTIN, CACUL1, CACYBP, CAD, CADM1, CADPS, CALM2, CALM3, CALR, CALU, CAMK1D, CAMK2B,
CAMK2D, CAMK4, CAMLG, CAMSAP3, CAMTA1, CANT1, CAP2, CAPN1, CAPN15, CAPN2, CAPN7, CAPRIN1, CAPRIN2, CAPZA1, CARD11, CARF, CARHSP1, CARM1, CARNMT1, CARS1, CASC3, CASD1, CASK, CASKIN2, CASP10,
CASP2, CASP3, CASP7, CASP8, CASP8AP2, CAST, CASZ1, CAV1, CAV2, CAVIN1, CBFA2T2, CBFB, CBLB, CBLC, CBLL1, CBLN3, CBX1, CBX2, CBX3, CBX4, CBX6, CBX7, CC2D1A, CC2D1B, CC2D2A,
CCAR1, CCAR2, CCDC126, CCDC14, CCDC174, CCDC182, CCDC183, CCDC186, CCDC32, CCDC43, CCDC50, CCDC57, CCDC69, CCDC77, CCDC80, CCDC86, CCDC88C, CCDC93, CCHCR1, CCL20, CCL22, CCN1, CCN2, CCN4, CCN5,
CCNA2, CCNB1, CCND3, CCNE1, CCNE2, CCNG2, CCNH, CCNJ, CCNL1, CCNT2, CCP110, CCPG1, CCR5, CCR7, CCSAP, CCT2, CCT3, CCT4, CCT6A, CCT7, CCT8, CCZ1, CD109, CD200, CD200R1,
CD22, CD226, CD274, CD276, CD2BP2, CD320, CD4, CD44, CD46, CD48, CD55, CD63, CD69, CD80, CD81, CD84, CD86, CD9, CD99, CDA, CDAN1, CDC123, CDC20, CDC25A, CDC34,
CDC37, CDC40, CDC42EP1, CDC42EP2, CDC42EP3, CDC42SE1, CDC50B, CDC5L, CDC6, CDC7, CDC73, CDCA2, CDCA3, CDCA8, CDCP1, CDH2, CDH3, CDK1, CDK12, CDK14, CDK16, CDK17, CDK18, CDK19, CDK2,
CDK2AP1, CDK5R1, CDK5RAP1, CDK5RAP2, CDK5RAP3, CDK9, CDKAL1, CDKL1, CDKL5, CDKN2B, CDKN2C, CDS1, CDSN, CDV3, CDX2, CDYL, CDYL2, CEACAM19, CEBPB, CEBPZ, CELF2, CELF3, CELF6, CELSR1, CELSR2,
CELSR3, CEMIP2, CENPA, CENPC, CENPE, CENPF, CENPL, CENPO, CENPT, CEP104, CEP128, CEP152, CEP162, CEP170B, CEP192, CEP250, CEP295, CEP350, CEP41, CEP43, CEP44, CEP57L1, CEP68, CEP78, CEP83,
CEP85, CEP85L, CEP89, CEP97, CEPT1, CERK, CES2, CETN2, CFAP65, CFAP97, CFH, CFL1, CGAS, CGGBP1, CGN, CGNL1, CHAF1A, CHAF1B, CHCHD3, CHD1L, CHD7, CHD8, CHEK1, CHI3L2, CHIC1,
CHID1, CHKA, CHM, CHML, CHMP2B, CHMP4B, CHMP5, CHMP7, CHORDC1, CHP1, CHPF, CHRD, CHST10, CHST11, CHST12, CHST15, CHST3, CHST6, CHST9, CHSY1, CHTF8, CHTOP, CHUK, CIAO1, CIAO2A,
CIB1, CIC, CIP2A, CIRBP, CIT, CIZ1, CKAP2, CKAP2L, CKLF-CMTM1, CLCC1, CLCN3, CLCN6, CLDN11, CLDN12, CLDN15, CLDN4, CLDN7, CLEC16A, CLEC2D, CLIC4, CLIC5, CLINT1, CLIP1, CLIP4, CLK1,
CLK3, CLMN, CLMP, CLN3, CLN5, CLN6, CLN8, CLNS1A, CLP1, CLPB, CLPTM1, CLPX, CLSPN, CLSTN1, CLSTN3, CLTA, CLUH, CMC2, CMC4, CMIP, CMPK1, CMTM4, CMTM6, CMTM7, CMTR1,
CNDP2, CNEP1R1, CNGB1, CNIH1, CNIH4, CNKSR3, CNN2, CNN3, CNNM2, CNNM4, CNOT12, CNOT4, CNOT9, CNPPD1, CNPY3, CNST, CNTFR, CNTLN, CNTN1, CNTNAP1, CNTRL, COA4, COA5, COA7, COASY,
COL12A1, COL17A1, COL19A1, COL1A2, COL27A1, COL4A1, COL4A2, COL4A3, COL4A6, COL5A2, COL6A1, COL9A2, COL9A3, COLEC10, COLEC12, COLGALT1, COLGALT2, COMMD1, COMMD4, COMMD5, COMMD6, COMMD8, COMT, COPB1, COPB2,
COPE, COPG1, COPS2, COPS3, COPS4, COPS6, COQ10B, COQ8A, CORO1B, CORO6, CORO7, COX10, COX15, COX18, COX4I1, COX5B, COX7A2, COX7A2L, COX7B, CPA4, CPD, CPE, CPEB3, CPEB4, CPLANE1,
CPNE2, CPNE3, CPPED1, CPS1, CPSF1, CPSF6, CPSF7, CPT1A, CPT1B, CPT1C, CPT2, CR2, CRAMP1, CRAT, CRBN, CRCP, CREB1, CREB3, CREB3L2, CREB3L4, CREBBP, CREBL2, CREBRF, CREBZF, CRELD1,
CRELD2, CREM, CRIPT, CRK, CRKL, CRLF3, CROT, CRPPA, CRTAP, CRTC3, CRY2, CRYBG3, CRYGS, CRYZL1, CS, CSAD, CSDE1, CSE1L, CSF1, CSGALNACT1, CSMD2, CSNK1D, CSNK1G1, CSNK1G2, CSNK1G3,
CSNK2A2, CSNK2B, CSRNP1, CSRP1, CSTF1, CSTF2T, CTBP1, CTBP2, CTBS, CTC1, CTCF, CTDSP1, CTDSPL2, CTNNA1, CTNNB1, CTNND2, CTPS1, CTPS2, CTR9, CTSC, CTSF, CTSH, CTTNBP2NL, CUBN, CUEDC1,
CUL1, CUL9, CUTA, CUTC, CWC22, CX3CL1, CXADR, CXCL10, CXCL16, CXCL5, CXCL8, CXXC1, CXXC5, CYB5A, CYB5D1, CYBC1, CYBRD1, CYC1, CYLD, CYP1A2, CYP1B1, CYP24A1, CYP26B1, CYP2F1, CYP2U1,
CYREN, CYSTM1, CYTH1, CYTH2, CYTIP, DAB2IP, DAG1, DALRD3, DAP, DAP3, DARS1, DAZAP1, DAZAP2, DBF4, DBF4B, DBNDD2, DBNL, DBR1, DCAF10, DCAF17, DCAF4, DCAF4L1, DCAF5, DCAF8, DCBLD2,
DCC, DCK, DCLK1, DCLRE1B, DCLRE1C, DCN, DCPS, DCTN1, DCTN2, DCTN4, DCTN6, DCUN1D1, DCUN1D5, DCXR, DDA1, DDHD1, DDI2, DDIT3, DDR1, DDR2, DDRGK1, DDX1, DDX11, DDX17, DDX23,
DDX39A, DDX39B, DDX3Y, DDX41, DDX47, DDX5, DDX51, DDX52, DDX54, DDX56, DDX59, DDX6, DEF8, DEGS1, DEK, DENND1A, DENND1B, DENND2D, DENND4A, DENND4B, DENND6A, DEPDC1, DERL1, DESI1, DGAT1,
DGAT2, DGCR8, DGKD, DGKQ, DGUOK, DHCR7, DHPS, DHRS12, DHRS3, DHRS7, DHRS7B, DHX16, DHX30, DHX37, DHX38, DHX9, DIAPH1, DIDO1, DIMT1, DIP2A, DIPK2A, DIS3L, DIS3L2, DKK1, DLC1,
DLD, DLG1, DLG3, DLG5, DLGAP4, DLK2, DMAC2, DMTN, DMWD, DMXL1, DMXL2, DNAAF3, DNAH11, DNAH3, DNAJA2, DNAJA3, DNAJB12, DNAJB14, DNAJB2, DNAJB4, DNAJB5, DNAJB6, DNAJB9, DNAJC11, DNAJC15,
DNAJC16, DNAJC24, DNAJC25, DNAJC3, DNAJC5, DNAJC6, DNAJC7, DNASE1L1, DNASE2, DNM1L, DNM3, DNMBP, DNTTIP2, DOCK1, DOCK4, DOCK5, DOCK8, DOCK9, DOHH, DOK3, DOLK, DOLPP1, DONSON, DORIP1, DOT1L,
DPAGT1, DPF2, DPH1, DPH2, DPH3, DPH5, DPH7, DPM1, DPM2, DPP7, DPY19L3, DPYD, DPYSL2, DPYSL3, DR1, DRAM1, DRAP1, DRG1, DROSHA, DSC2, DSCC1, DSE, DSEL, DSG2, DSTN,
DSTYK, DTD1, DTNA, DTWD2, DTX3L, DTX4, DUOX1, DUS1L, DUS3L, DUSP11, DUSP12, DUSP3, DUSP4, DUSP7, DUSP8, DUT, DVL1, DVL2, DVL3, DYM, DYNC1H1, DYNC1LI1, DYNC2LI1, DYNLL1, DYNLL2,
DYNLT1, DZIP1L, E2F2, E2F6, E2F7, E2F8, EAF1, EAPP, EBAG9, EBF2, EBNA1BP2, ECD, ECE1, ECHDC1, ECHS1, ECPAS, ECT2, EDARADD, EDC3, EDC4, EDEM1, EDEM2, EDEM3, EDF1, EDIL3,
EDRF1, EEA1, EEF1A1, EEF1A2, EEF1AKMT2, EEF1AKMT4, EEF2K, EEF2KMT, EEIG1, EEIG2, EFHD1, EFNA1, EFNA4, EFNB2, EGLN1, EHBP1, EHBP1L1, EHD1, EHD4, EHF, EHHADH, EHMT1, EHMT2, EID1, EID3,
EIF1, EIF1AD, EIF1AY, EIF1B, EIF2AK3, EIF2S1, EIF3A, EIF3B, EIF3C, EIF3CL, EIF3E, EIF3F, EIF3G, EIF3H, EIF3I, EIF3M, EIF4A1, EIF4A3, EIF4E, EIF4E2, EIF4ENIF1, EIF4G3, EIF4H, EIF5A, EIF5AL1,
ELF2, ELF3, ELFN2, ELK4, ELL2, ELMO1, ELMO2, ELMOD2, ELOA, ELOC, ELOVL1, ELOVL4, ELOVL5, ELOVL7, EMC1, EMC10, EMC2, EMC3, EMC4, EMC7, EMG1, EML4, EMP2, EMSY, ENC1,
ENDOD1, ENO1, ENO2, ENOPH1, ENOX1, ENPP4, ENSA, ENSG00000197991, ENSG00000204422, ENSG00000248751, ENSG00000249590, ENSG00000250644, ENSG00000257390, ENSG00000258674, ENSG00000260836, ENSG00000262660, ENSG00000270299, ENSG00000282988, ENSG00000284292, ENSG00000284512, ENSG00000285253, ENSG00000285304, ENSG00000285382, ENTPD4, ENTPD5,
ENTR1, ENTREP3, ENY2, EOGT, EOLA1, EP300, EPB41, EPB41L1, EPB41L4A, EPB41L4B, EPB41L5, EPDR1, EPHA1, EPHA2, EPHA3, EPHA6, EPHA7, EPHB4, EPM2AIP1, EPN1, EPOP, EPPK1, EPRS1, EPS15L1, EPSTI1,
ERAL1, ERBB2, ERBIN, ERC1, ERCC1, ERCC2, ERCC4, EREG, ERG28, ERGIC1, ERGIC3, ERI2, ERLIN1, ERLIN2, ERN1, ERP44, ESD, ESF1, ESPL1, ESR1, ESRP1, ESRP2, ESS2, ETAA1, ETFRF1,
ETNK1, ETNK2, ETS2, ETV2, ETV3, ETV4, ETV5, EVI2B, EVI5L, EWSR1, EXD2, EXO1, EXOC7, EXOC8, EXOSC2, EXOSC6, EXOSC8, EXPH5, EXT2, EXTL3, EZR, F11R, F13A1, F3, F8A1,
FADD, FADS1, FAF2, FAM107B, FAM111A, FAM111B, FAM117A, FAM117B, FAM120B, FAM124B, FAM135A, FAM161B, FAM162A, FAM167A, FAM168A, FAM171A1, FAM171B, FAM174C, FAM193A, FAM20B, FAM218A, FAM219A, FAM220A, FAM222A, FAM234B,
FAM241A, FAM32A, FAM43A, FAM53B, FAM53C, FAM76B, FAM81A, FAM89A, FAM89B, FAN1, FANCA, FANCC, FANCD2, FANCE, FANCG, FANCM, FAR1, FARP1, FARP2, FARSB, FAS, FASTK, FASTKD4, FAT2, FAT4,
FAU, FBH1, FBL, FBLIM1, FBLN1, FBLN5, FBN1, FBN2, FBRS, FBRSL1, FBXL17, FBXL18, FBXL19, FBXL20, FBXL22, FBXL4, FBXL5, FBXL8, FBXO11, FBXO17, FBXO21, FBXO33, FBXO41, FBXO44, FBXW2,
FBXW5, FBXW7, FBXW8, FCER2, FCGBP, FCHO1, FCHSD2, FCMR, FCRLA, FDPS, FDXACB1, FECH, FEM1A, FEN1, FER, FERMT1, FERMT2, FFAR4, FGD6, FGF2, FGFR1, FGFR3, FHIP1A, FHIP1B, FHIP2B,
FHL2, FHOD1, FIGN, FIGNL1, FIRRM, FIS1, FITM2, FIZ1, FKBP11, FKBP1C, FKBP4, FKBP8, FKBPL, FKTN, FLAD1, FLNA, FLNC, FLOT2, FLVCR1, FLVCR2, FMN1, FMNL2, FNIP2, FNTA, FOSL1,
FOSL2, FOXA1, FOXJ2, FOXJ3, FOXK1, FOXK2, FOXO4, FOXP1, FOXP2, FOXP4, FOXRED1, FOXRED2, FRAS1, FRMD4A, FRMD4B, FRMD5, FRMD6, FRY, FRYL, FSCN1, FSD1L, FSIP1, FST, FSTL3, FSTL5,
FTH1, FTL, FTSJ3, FUBP1, FUBP3, FUCA1, FUCA2, FURIN, FUT1, FUT2, FUT4, FUT9, FXR1, FXR2, FYCO1, FYTTD1, FZD1, FZD10, FZD4, FZD5, FZD6, FZD7, FZD8, FZR1, G3BP1,
GAA, GAB1, GAB2, GABARAP, GABARAPL1, GABPB1, GABRB1, GABRB3, GABRD, GABRQ, GAK, GALK1, GALK2, GALNT1, GALNT10, GALNT18, GALNT2, GALNT7, GALR1, GAMT, GAN, GANAB, GAPVD1, GAREM1, GAS1,
GAS2L1, GAS7, GATA2, GATA6, GBA1, GBA2, GBP2, GBP5, GCAT, GCC1, GCLC, GCN1, GCNT2, GCNT4, GDAP1, GDAP2, GDF11, GDF15, GDI1, GDI2, GDPD5, GEMIN4, GEMIN5, GEMIN7, GEMIN8,
GEN1, GET1, GET3, GET4, GFI1, GFM1, GFOD2, GFUS, GGA3, GGNBP2, GGPS1, GHITM, GID8, GIGYF2, GINM1, GINS1, GINS2, GINS3, GINS4, GIPC1, GJA1, GJC1, GK5, GLG1, GLI2,
GLIS2, GLMP, GLRA1, GLRX2, GLRX3, GLRX5, GLS, GLT8D1, GLUD2, GLYR1, GM2A, GMNN, GMPPB, GMPS, GNA12, GNAI1, GNAS, GNB1, GNB1L, GNB4, GNB5, GNG12, GNG5, GNL1, GNPDA1,
GNS, GOLGA2, GOLGA4, GOLGA7, GOLGA8A, GOLGA8B, GOLGB1, GOLIM4, GOLM1, GOLPH3L, GOLT1B, GON4L, GOPC, GORAB, GORASP1, GORASP2, GOSR1, GP1BB, GPALPP1, GPAM, GPANK1, GPATCH1, GPATCH11, GPATCH3, GPBP1,
GPC4, GPCPD1, GPD1L, GPD2, GPHN, GPN2, GPN3, GPR108, GPR174, GPR176, GPR183, GPR27, GPR63, GPRASP2, GPRIN3, GPS1, GPSM2, GPSM3, GPT2, GPX4, GPX8, GRAMD1B, GRB2, GREB1, GRHL1,
GRHPR, GRIK3, GRIN2D, GRIP1, GRIP2, GRK2, GRK3, GRK6, GRN, GRPEL1, GRPEL2, GRSF1, GRWD1, GRXCR2, GSE1, GSK3B, GSKIP, GSN, GSPT1, GSR, GSTCD, GTF2A1, GTF2E1, GTF2F1, GTF2H3,
GTF3C1, GTF3C2, GTF3C3, GTF3C4, GTPBP1, GTPBP4, GTPBP6, GUCA1B, GUK1, GYS1, H1-10, H1-2, H1-4, H1-7, H2AC11, H2AC12, H2AC13, H2AC17, H2AC20, H2AC6, H2AZ2, H2BC1, H2BC11, H2BC13, H2BC17,
H2BC26, H2BC3, H2BC4, H2BC5, H2BC9, H3-3B, H3-4, H3C10, H3C13, H3C8, H4C1, H4C2, H4C5, H6PD, HACD4, HACE1, HADHB, HAPLN3, HAPSTR1, HARS1, HARS2, HAS3, HAT1, HAUS2, HAUS3,
HAUS5, HAX1, HBEGF, HCFC2, HCLS1, HCN3, HDAC1, HDAC2, HDAC4, HDAC7, HDAC8, HDGF, HDIP1, HEATR1, HEBP1, HECTD1, HECTD3, HECW2, HELB, HELLS, HELZ2, HEMK1, HENMT1, HEPHL1, HERC2,
HERPUD1, HES2, HEXB, HEXIM1, HEYL, HGH1, HGSNAT, HIBCH, HIC2, HINT1, HINT3, HIP1, HIP1R, HIPK3, HIRA, HIST1H3B, HIST1H3C, HIST2H3PS2, HIVEP2, HIVEP3, HJURP, HK1, HLA-A, HLA-DPA1, HLA-DRA,
HLA-E, HLTF, HMBOX1, HMBS, HMG20A, HMG20B, HMGA2, HMGB1, HMGB3, HMGCR, HMGN3, HMGXB4, HMMR, HMOX2, HNF1B, HNRNPA1, HNRNPA2B1, HNRNPA3, HNRNPC, HNRNPD, HNRNPDL, HNRNPF, HNRNPH1, HNRNPH2, HNRNPH3,
HNRNPK, HNRNPL, HNRNPLL, HNRNPM, HNRNPU, HNRNPUL1, HNRNPUL2, HOMER1, HOMER2, HOMER3, HOMEZ, HOOK3, HOXA10, HOXA13, HOXA3, HOXA5, HOXA7, HOXA9, HOXB4, HOXD11, HP1BP3, HPCAL1, HPRT1, HPS1, HPS4,
HPS5, HRAS, HRH1, HROB, HS1BP3, HS3ST1, HS3ST3B1, HS6ST1, HS6ST2, HSD17B11, HSDL1, HSDL2, HSF1, HSF2, HSP90AA1, HSP90AB1, HSPA1B, HSPA1L, HSPA4, HSPA4L, HSPA5, HSPA9, HSPB6, HSPBAP1, HSPD1,
HSPE1, HTATIP2, HTATSF1, HTR1D, HTR3B, HTT, HUS1, HYCC1, HYLS1, HYOU1, IAH1, IARS1, IARS2, IBTK, ICAM1, ICE1, ICMT, ICOSLG, ID2, ID3, IDE, IDH1, IDH3A, IDH3B, IDH3G,
IDI1, IER2, IER3IP1, IER5L, IFI16, IFI30, IFI35, IFI44L, IFIT2, IFIT5, IFITM2, IFITM3, IFNAR1, IFNAR2, IFRD2, IFT43, IFT46, IFT70A, IGBP1, IGDCC4, IGF2, IGF2BP1, IGF2BP2, IGF2BP3, IGF2R,
IGFBP4, IGFBP5, IGFLR1, IGFN1, IGSF10, IGSF9, IGSF9B, IK, IKBKB, IKZF2, IKZF4, IL12A, IL15, IL17RA, IL17RD, IL1A, IL1B, IL1R1, IL1RAP, IL21R, IL2RB, IL5RA, IL6R, IL6ST, ILF2,
ILF3, ILRUN, IMPA2, IMPDH1, IMPDH2, INAVA, INCENP, INF2, ING2, ING3, ING5, INHBA, INKA2, INO80, INPP5K, INPPL1, INSM1, INTS1, INTS14, INTS2, INTS4, INTS5, INTS9, INTU, IPCEF1,
IPMK, IPO4, IPO7, IQCB1, IQCE, IQCH, IQCJ-SCHIP1, IQGAP2, IQGAP3, IQSEC1, IQSEC2, IQUB, IRAG1, IRAK2, IRAK3, IRAK4, IRF1, IRF2, IRF2BP1, IRF2BP2, IRF3, IRF4, IRF8, IRGQ, IRS2,
ISCA2, ISCU, ISG15, ISL2, IST1, ISY1-RAB43, ITFG1, ITGA2, ITGA3, ITGA5, ITGA7, ITGAE, ITGB1, ITGB1BP1, ITGB5, ITM2B, ITM2C, ITPR1, ITPR2, ITPRID2, ITPRIP, ITPRIPL2, ITSN1, ITSN2, IWS1,
JADE1, JADE2, JAG1, JAG2, JAGN1, JAK1, JDP2, JMJD1C, JMJD6, JMY, JOSD1, JOSD2, JPT1, JPT2, JTB, JUN, JUNB, JUND, JUP, KANK1, KANK2, KANK3, KANSL1L, KANSL2, KANSL3,
KAT2A, KAT2B, KAT6B, KAT8, KATNBL1, KBTBD11, KBTBD2, KBTBD4, KBTBD6, KBTBD7, KCNA3, KCNB2, KCNC4, KCND1, KCNH2, KCNH3, KCNH6, KCNH8, KCNJ2, KCNN3, KCTD13, KCTD15, KCTD18, KCTD2, KCTD21,
KCTD3, KCTD5, KDELR1, KDELR3, KDF1, KDM3A, KDM3B, KDM5A, KDM5D, KDM7A, KDSR, KEAP1, KHDC4, KHDRBS1, KHNYN, KIAA0040, KIAA0408, KIAA1191, KIAA1328, KIAA1549, KIAA1671, KIAA2013, KIDINS220, KIF13A, KIF14,
KIF15, KIF18B, KIF1C, KIF20A, KIF20B, KIF21A, KIF22, KIF24, KIF2A, KIF2C, KIF3A, KIF3C, KIF4A, KIF5A, KIF5B, KIF5C, KIFAP3, KIFC3, KIRREL1, KLC1, KLC2, KLC4, KLF10, KLF11, KLF13,
KLF16, KLF4, KLF5, KLF6, KLF9, KLHDC4, KLHDC8B, KLHL11, KLHL14, KLHL15, KLHL2, KLHL21, KLHL27, KLHL28, KLHL3, KLHL5, KLHL6, KLHL7, KLHL9, KLK4, KLLN, KLRD1, KMT2B, KMT2E, KMT5B,
KNL1, KNOP1, KPNA2, KPNA3, KPNA5, KRABD1, KRABD2, KRAS, KREMEN1, KRR1, KRT19, KRT7, KRT81, KRT86, KRTCAP2, KRTCAP3, KTI12, KYAT1, KYNU, LACTB2, LAD1, LAGE3, LAMA1, LAMA5, LAMB1,
LAMB2, LAMB3, LAMC3, LAMP1, LAMP2, LAMTOR1, LAMTOR2, LANCL1, LARP1B, LAS1L, LASP1, LAT2, LATS1, LATS2, LBHD1, LBR, LCLAT1, LCN2, LCORL, LCP1, LCP2, LDB1, LDHB, LDLR, LDLRAD3,
LDLRAD4, LDLRAP1, LDOC1, LEF1, LEMD3, LEO1, LETM1, LETMD1, LGALS3BP, LGALS8, LGALSL, LGMN, LGR4, LHFPL2, LIF, LIG1, LIMA1, LIMD1, LIMK1, LIMK2, LIN28A, LIN52, LIN7C, LIN9, LINS1,
LIPA, LIPC, LIPG, LITAF, LLGL1, LLPH, LMAN1, LMAN2, LMBR1L, LMNA, LMNB1, LMNB2, LMTK2, LMTK3, LNPEP, LNX2, LOC128125822, LONP1, LONRF1, LOXL2, LOXL4, LPAR1, LPAR2, LPAR3, LPCAT1,
LPCAT2, LPCAT4, LPXN, LRATD2, LRBA, LRCH1, LRCH3, LRFN1, LRFN4, LRIF1, LRIG3, LRP1, LRP10, LRP4, LRPPRC, LRRC1, LRRC2, LRRC37A, LRRC42, LRRC47, LRRC4B, LRRC57, LRRC58, LRRC59, LRRC8A,
LRRC8B, LRRC8C, LRRC8E, LRRFIP1, LRRIQ1, LRRN1, LRRN2, LSAMP, LSG1, LSM1, LSM11, LSM14B, LSM3, LSM5, LSM6, LSM8, LSR, LTAP1, LTBP2, LTBP3, LTBP4, LTBR, LTV1, LUC7L, LUC7L2,
LUC7L3, LUM, LUZP1, LY6E, LY75, LYAR, LYPLA1, LYPLAL1, LYSMD3, LYST, LZIC, LZTS2, LZTS3, M6PR, MACC1, MACF1, MACO1, MAD2L1, MADD, MAEA, MAF1, MAFF, MAFK, MAGEA3, MAGEA4,
MAGED2, MAGOH, MAK16, MAL2, MALSU1, MAML2, MAN1A1, MAN1A2, MAN1B1, MAN2A1, MAN2A2, MAN2B2, MAN2C1, MANBA, MANEA, MANEAL, MANF, MAOB, MAP1LC3B, MAP2K3, MAP2K7, MAP3K10, MAP3K11, MAP3K13, MAP3K14,
MAP3K2, MAP3K21, MAP3K7, MAP3K8, MAP4, MAP7, MAP7D2, MAPK1, MAPK12, MAPK14, MAPK6, MAPKAP1, MAPKAPK3, MAPKAPK5, MAPKBP1, MAPRE3, MAPT, MARCHF5, MARCHF8, MARCKSL1, MARF1, MARK1, MARK2, MARVELD2, MAST2,
MAST3, MAT2A, MAT2B, MATCAP1, MATCAP2, MATN3, MATR3, MAVS, MAX, MBD1, MBD2, MBD3, MBD4, MBD5, MBD6, MBIP, MBOAT2, MBOAT7, MBTD1, MBTPS1, MBTPS2, MC1R, MCAM, MCL1, MCM10,
MCM3AP, MCM6, MCMBP, MCOLN2, MCPH1, MCRIP2, MCU, MCUB, MDC1, MDFI, MDK, MDM4, MEA1, MEAF6, MECP2, MED12, MED13L, MED14, MED16, MED17, MED18, MED19, MED21, MED22, MED25,
MED26, MED6, MED8, MED9, MEF2D, MEGF8, MEGF9, MEIS2, MEIS3, MELTF, MEN1, MEPCE, MESD, MEST, METAP1, METAP2, METTL1, METTL13, METTL14, METTL15, METTL16, METTL17, METTL21A, METTL23, METTL2A,
METTL8, MFAP1, MFAP3, MFAP3L, MFF, MFN1, MFSD2A, MFSD6, MFSD8, MGA, MGAT1, MGAT2, MGAT4B, MGAT4C, MGAT5B, MIA3, MIB1, MICAL2, MICAL3, MICB, MIDN, MIEF2, MIEN1, MIER2, MIF,
MINDY1, MINDY2, MINDY4, MINK1, MINPP1, MIOS, MIS12, MISP3, MIX23, MKI67, MKNK2, MKRN3, MLEC, MLH1, MLLT1, MLLT10, MLXIP, MMADHC, MMP14, MMP15, MMS22L, MNMIP1, MNT, MOAP1, MOB1A,
MOB1B, MOB3A, MOB3C, MOCS3, MOGS, MON1B, MON2, MORC2, MORC3, MORC4, MORF4L1, MORN2, MOSMO, MOSPD2, MOV10L1, MPC2, MPDU1, MPHOSPH9, MPI, MPP2, MPP7, MPRIP, MPV17L2, MPZL1, MR1,
MRFAP1, MRFAP1L1, MRFAP1L2, MRGBP, MRM2, MROH1, MROH6, MRPL10, MRPL11, MRPL15, MRPL17, MRPL2, MRPL20, MRPL21, MRPL24, MRPL28, MRPL35, MRPL37, MRPL4, MRPL44, MRPL45, MRPL47, MRPL49, MRPL50, MRPL52,
MRPL58, MRPL9, MRPS14, MRPS18B, MRPS2, MRPS21, MRPS22, MRPS23, MRPS27, MRPS28, MRPS30, MRPS31, MRPS35, MRPS5, MRS2, MRTFA, MRTFB, MS4A15, MSANTD2, MSANTD4, MSANTD7, MSC, MSH4, MSH5, MSI2,
MSL1, MSL2, MSL3, MST1R, MT-CO2, MT-CYB, MT1E, MTA2, MTAP, MTARC1, MTBP, MTCH1, MTDH, MTERF1, MTERF4, MTG2, MTHFD2, MTHFD2L, MTM1, MTMR10, MTMR3, MTMR6, MTMR8, MTNAP1, MTO1,
MTOR, MTPAP, MTR, MTRF1, MTRFR, MTRNR2L1, MTRNR2L10, MTRNR2L8, MTRR, MTSS2, MUC1, MUC20, MUC3A, MX1, MXD1, MXD3, MXI1, MXRA8, MYADM, MYBBP1A, MYCN, MYD88, MYDGF, MYEOV, MYH13,
MYL12B, MYL6, MYL6B, MYL9, MYLK2, MYLK3, MYNN, MYO15A, MYO18A, MYO18B, MYO19, MYO1C, MYO5A, MYO9B, MYOF, MYORG, MYRF, MYRIP, MYSM1, MZF1, MZT1, MZT2A, MZT2B, N4BP1, N4BP2,
N4BP2L1, N4BP3, NAA10, NAA15, NAA16, NAA20, NAA30, NAA35, NAA50, NAA80, NAB1, NABP1, NABP2, NACA, NACC1, NACC2, NAGA, NAIF1, NALF2, NAP1L2, NAP1L4, NAPA, NAPEPLD, NAPG, NARF,
NARS1, NARS2, NASP, NAV1, NBEAL1, NBEAL2, NBL1, NCAPH, NCAPH2, NCBP2AS2, NCBP3, NCDN, NCEH1, NCF2, NCK2, NCKAP1L, NCKAP5L, NCKIPSD, NCLN, NCOA1, NCOA2, NCOA6, NCOR1, NCOR2, NCS1,
NCSTN, NDC1, NDE1, NDEL1, NDOR1, NDST1, NDUFA10, NDUFA6, NDUFAF3, NDUFAF4, NDUFB10, NDUFB11, NDUFB2, NDUFB4, NDUFB5, NDUFB7, NDUFB9, NDUFC1, NDUFS2, NDUFS3, NDUFS5, NDUFS7, NDUFS8, NECTIN1, NECTIN3,
NEDD4, NEDD8, NEFH, NEK2, NEK4, NEK6, NEK7, NELFA, NELFB, NEMP1, NEO1, NETO1, NEU3, NEURL1B, NEUROG2, NEXN, NF2, NFATC2, NFATC2IP, NFE2L2, NFIC, NFIX, NFKB1, NFKB2, NFKBIA,
NFKBIE, NFKBIL1, NFRKB, NFX1, NGDN, NGRN, NHERF1, NHLRC1, NHLRC3, NHSL1, NHSL3, NIBAN1, NIBAN2, NID1, NIF3L1, NIN, NIP7, NIPA1, NIPA2, NIPBL, NIPSNAP1, NIPSNAP2, NIPSNAP3A, NKAIN4, NKAPD1
